retinitis pigmentosa 79
Saccharomyces cerevisiae S288C, Alliance of Genome Resources disease annotations

A retinitis pigmentosa that has material basis in heterozygous mutation in the HK1 gene on chromosome 10q22.

Identifier: DOID:0061108
Synonyms: RP79
Parent terms: is a autosomal dominant disease; is a retinitis pigmentosa
Evidence codes: IEA electronic annotation

Associated genes (5):
- HXK1 (hexokinase 1): implicated via orthology, IEA based on HK1 (Hsa)
- NGK1 (hexokinase): implicated via orthology, IEA based on HK1 (Hsa)
- HXK2 (hexokinase 2): implicated via orthology, IEA based on HK1 (Hsa)
- EMI2 (putative glucokinase): implicated via orthology, IEA based on HK1 (Hsa)
- GLK1 (glucokinase): implicated via orthology, IEA based on HK1 (Hsa)
